# Pancreatic Neoplasms

Organism: Homo sapiens
Source: Harmonizome dataset dbGAP Gene-Trait Associations
Set type: trait
Association: gene-trait associations curated from genetic association studies
Measurement: genetic association by data aggregation from genome-wide association and other genetic association studies

Genes (65):
BACH1 TAFA5 NR5A2 DAB2 IL17F ABO BICD1 CLPTM1L DPP6 PRB2 RNF149 LPIN2 MYO1D BCAR1 SMTN PRKN RNF43 DCP1B HNF1A PVT1 CTNNA2 LINC-PINT ANKRD12 MAP4K2 CDC42BPG
MEN1 SUGCT IMPG2 SGMS1 FAM149A SYNDIG1 SIM1 MGST2 POC1B NXPH1 PREX2 L3MBTL4 EMILIN2 AVEN KIAA1217 HNF4G ATP8B1 DAPK3 CHST3 CAB39L TP63 EML6 TGFBR2 KCNH8 FNBP1L
SMOC1 LPAR1 RAC2 ZNF831 APTX TMEM213 CTIF DNAJA1 SMU1 PRKCA ATP13A4 ATP1B2 GPR166P BORCS8 BORCS8-MEF2B
